Phenotype: pupal Pdf neuron
Species: Drosophila melanogaster
Database: FlyBase phenotype annotations (phenotypic class, or the anatomical structure affected)
Description: Pdf expressing neuron that is part of the pupa.
Identifier: FBbt:00100172
Parent terms: is a Pdf neuron; part of pupal nervous system

Genes whose perturbation gives this phenotype (1):
- Clk (Clock): Clk<SV40.Tag:V5> PMID:25952406
